basal communicating artery
Danio rerio, Alliance of Genome Resources curated wild-type expression

Artery that extends horizontally across the brain midline which is fed by the caudal division of the internal carotid artery. Three pairs of central arteries extend from the basal communicating artery (BCA), the anterior, middle and  posterior mesencephalic central arteries. The BCA does not correspond to the anterior communicating artery of the mammalian circle of Willis.  The BCA is unpaired.

Identifier: ZFA:0005000
Synonyms: BCA
Parent terms: is a artery; part of cranial blood vessel
Aspect: zebrafish anatomy

Genes expressed here (10):
- acvrl1 (activin A receptor like type 1): (Pharyngula:Prim-25, RNA in situ) PMID:23863480; (Pharyngula:Prim-25, RNA in situ) PMID:25969392; 4 more
- cdh5 (cadherin 5): (Pharyngula:Prim-25, RNA in situ) PMID:38727966
- cxcr4a (C-X-C motif chemokine receptor 4a): (Pharyngula:Prim-25, RNA in situ) PMID:21389051; (Pharyngula:Prim-25, RNA in situ) PMID:38727966
- cyp1a (cytochrome P450, family 1, subfamily A): (Hatching:Long-pec, RNA in situ) PMID:28817646
- dll4 (delta like canonical Notch ligand 4): (Pharyngula:Prim-25, RNA in situ) PMID:25969392
- efnb2a (ephrin B2a): (Pharyngula:Prim-25, RNA in situ) PMID:25969392
- eng (endoglin): (Hatching:Long-pec, RNA in situ) PMID:28530658
- hey2 (hes related family bHLH transcription factor with YRPW motif 2): (Pharyngula:Prim-25, RNA in situ) PMID:25969392
- sox7 (SRY-box transcription factor 7): (Hatching:Long-pec, RNA in situ) PMID:38727966; (Pharyngula:Prim-25, RNA in situ) PMID:38727966
- tie1 (tyrosine kinase with immunoglobulin-like and EGF-like domains 1): (Pharyngula:Prim-25, RNA in situ) PMID:12050147
